Organism: Homo sapiens
Source: miEAA, NPInter mature

microRNAs (96):
hsa-miR-26a-1-3p, hsa-miR-519c-3p, hsa-miR-623, hsa-miR-205-3p, hsa-miR-384, hsa-miR-124-3p, hsa-miR-3074-3p, hsa-miR-432-3p, hsa-miR-3130-3p, hsa-miR-183-3p, hsa-miR-409-3p, hsa-miR-219a-1-3p, hsa-miR-3125, hsa-miR-194-5p, hsa-miR-224-3p, hsa-miR-3163, hsa-miR-1914-3p, hsa-miR-1193, hsa-miR-297, hsa-miR-518f-3p, hsa-miR-802, hsa-miR-762, hsa-miR-30e-3p, hsa-miR-30a-3p, hsa-miR-190b-5p,
hsa-miR-587, hsa-miR-491-3p, hsa-miR-3201, hsa-miR-609, hsa-miR-2115-3p, hsa-miR-615-3p, hsa-miR-3171, hsa-miR-1182, hsa-miR-513a-3p, hsa-miR-4302, hsa-miR-552-3p, hsa-miR-656-3p, hsa-miR-128-3p, hsa-miR-30d-3p, hsa-miR-4328, hsa-miR-489-3p, hsa-miR-877-3p, hsa-miR-4325, hsa-miR-411-3p, hsa-miR-522-3p, hsa-miR-190a-5p, hsa-miR-518e-3p, hsa-miR-3170, hsa-miR-26a-2-3p, hsa-miR-335-3p,
hsa-miR-519b-3p, hsa-miR-520c-3p, hsa-miR-668-3p, hsa-miR-28-3p, hsa-miR-601, hsa-miR-664a-3p, hsa-miR-591, hsa-miR-466, hsa-miR-3149, hsa-miR-455-3p, hsa-miR-492, hsa-miR-635, hsa-miR-140-3p, hsa-miR-1178-3p, hsa-miR-4287, hsa-miR-1224-3p, hsa-miR-764, hsa-miR-379-3p, hsa-miR-1264, hsa-miR-4257, hsa-miR-744-3p, hsa-miR-518d-3p, hsa-miR-581, hsa-miR-523-3p, hsa-miR-223-3p,
hsa-miR-500a-3p, hsa-miR-517-5p, hsa-miR-193a-3p, hsa-miR-519a-3p, hsa-miR-661, hsa-miR-1237-3p, hsa-miR-361-3p, hsa-miR-1197, hsa-miR-2116-3p, hsa-miR-501-3p, hsa-miR-4255, hsa-miR-3189-3p, hsa-miR-921, hsa-miR-374a-3p, hsa-miR-1279, hsa-miR-607, hsa-miR-576-3p, hsa-miR-382-3p, hsa-miR-526a-5p, hsa-miR-365a-3p, hsa-miR-130b-3p

microRNA set: SLC1A3
